aspartic acid methylthiotransferase activity
Escherichia coli K-12, Gene Ontology annotations

Catalysis of the methylthiolation (-SCH3 addition) of the beta-carbon of peptidyl-aspartic acid to form peptidyl-L-beta-methylthioaspartic acid.

Identifier: GO:0035599
Parent terms: is a methylthiotransferase activity
Aspect: molecular function
Evidence codes: IBA biological aspect of ancestor; IDA direct assay; IMP mutant phenotype

Genes annotated directly (1):
- rimO (ribosomal protein S12 methylthiotransferase RimO): enables, IMP PMID:18252828; IDA PMID:19736993; IMP PMID:21169565; IBA
